GO term: ureter smooth muscle cell differentiation
Species: Mus musculus
Database: Gene Ontology annotations
Description: The process in which a relatively unspecialized cell acquires specialized features of a smooth muscle cell in the ureter.
Identifier: GO:0072193
Parent terms: is a smooth muscle cell differentiation; part of ureter smooth muscle development
Aspect: biological process
Evidence codes: IMP mutant phenotype

Genes annotated directly (3):
- Six1 (sine oculis-related homeobox 1): acts upstream of or within, IMP (occurs in ureter; results in acquisition of features of smooth muscle cell) PMID:20110314
- Sox9 (SRY (sex determining region Y)-box 9): acts upstream of or within, IMP PMID:20881014
- Tshz3 (teashirt zinc finger family member 3): involved in, IMP PMID:18776146
